Gene list: ATF2 (part 3 of 3)
Species: Homo sapiens
Database: Harmonizome dataset ENCODE Transcription Factor Targets
Description: activating transcription factor 2. This gene encodes a transcription factor that is a member of the leucine zipper family of DNA binding proteins. The encoded protein has been identified as a moonlighting protein based on its ability to perform mechanistically distinct functions This protein binds to the cAMP-responsive element (CRE), an octameric palindrome. It forms a homodimer or a heterodimer with c-Jun and stimulates CRE-dependent transcription. This protein is also a histone acetyltransferase (HAT) that specifically acetylates histones H2B and H4 in vitro; thus it may represent a class of sequence-specific factors that activate transcription by direct effects on chromatin components. The encoded protein may also be involved in cell's DNA damage response independent of its role in transcriptional regulation. Several alternatively spliced transcript variants have been found for this gene [provided by RefSeq, Jan 2014] (NCBI Entrez Gene Database, 1386)
Link: http://www.ncbi.nlm.nih.gov/gene/1386
Set type: transcription factor
Association: target gene-transcription factor associations by binding of transcription factor near transcription start site of gene
Measurement: transcription factor DNA-binding by ChIP-seq

Genes, continued:
RABIF RABL3 RAC1 RAC2 RACGAP1 RACK1 RAD1 RAD17 RAD18 RAD21 RAD21-AS1 RAD23A RAD23B RAD50 RAD51 RAD51AP1 RAD51B RAD51C RAD51D RAD51L3-RFFL RAD52 RAD54B RAD54L RAD9A RAD9B
RAET1K RAF1 RAI1 RALA RALBP1 RALGAPA1 RALGAPB RALGDS RALGPS2 RALY RAMP1 RAN RANBP1 RANBP10 RANBP2 RANBP6 RANBP9 RANGAP1 RANGRF RAP1B RAP1GDS1 RAP2A RAP2B RAP2C RAPGEF6
RARA RARB RARS1 RARS2 RASA1 RASA2 RASA3 RASAL2 RASAL3 RASEF RASGRP1 RASGRP4 RASSF2 RASSF3 RASSF7 RAVER1 RB1 RB1CC1 RBAK RBAK-RBAKDN RBBP4 RBBP5 RBBP6 RBBP8 RBCK1
RBFA RBIS RBKS RBL1 RBL2 RBM10 RBM12 RBM12B RBM12B-AS1 RBM14 RBM14-RBM4 RBM15 RBM15B RBM17 RBM18 RBM19 RBM22 RBM23 RBM25 RBM26 RBM26-AS1 RBM27 RBM28 RBM3 RBM33
RBM34 RBM38 RBM39 RBM4 RBM42 RBM43 RBM45 RBM47 RBM48 RBM4B RBM5 RBM6 RBM7 RBM8A RBMS2 RBMS3 RBMX RBMXL1 RBP1 RBP5 RBPJ RBPMS RBSN RBX1 RC3H2
RCAN1 RCBTB1 RCBTB2 RCC1 RCC1L RCC2 RCCD1 RCE1 RCHY1 RCL1 RCN1 RCN3 RCOR1 RCOR2 RCOR3 RCSD1 RDH10 RDH11 RDH14 RDX REC8 RECQL RECQL4 RECQL5 REEP3
REEP5 REL RELA RELB RELCH RELL2 RELT REM2 REPIN1 REPS1 RESF1 REST RETREG2 RETREG3 RETSAT REV1 REV3L REX1BD REXO1 REXO2 REXO4 RFC1 RFC2 RFC3 RFC4
RFC5 RFESD RFFL RFK RFT1 RFTN1 RFWD3 RFX1 RFX3 RFX4 RFX5 RFXANK RGL1 RGL2 RGMA RGMB RGS1 RGS10 RGS14 RGS16 RGS19 RGS2 RGS5 RGS9 RHBDD1
RHBDD3 RHBDF1 RHBDL3 RHCG RHEB RHEBL1 RHEX RHNO1 RHOA RHOB RHOC RHOF RHOG RHOH RHOQ RHOT1 RHOT2 RIBC1 RIBC2 RIC1 RIC3 RIC8A RIC8B RICTOR RIDA
RIF1 RIGI RILP RILPL2 RIMOC1 RIMS2 RIN1 RING1 RINT1 RIOK1 RIOK2 RIOK3 RIOX1 RIOX2 RIPK1 RIPK2 RIPOR1 RIPOR2 RIPOR3 RIT1 RITA1 RLF RLIM RMC1 RMDN1
RMDN3 RMI1 RMND1 RMND5B RMP64 RMRP RMST RNASE4 RNASE6 RNASEH1 RNASEH2A RNASEH2B RNASEH2C RNASEK RNASEK-C17orf49 RNASET2 RND1 RND2 RND3 RNF103 RNF11 RNF111 RNF113A RNF114 RNF115
RNF121 RNF122 RNF123 RNF125 RNF126 RNF135 RNF138 RNF138P1 RNF139 RNF141 RNF145 RNF146 RNF149 RNF150 RNF151 RNF157 RNF166 RNF167 RNF168 RNF169 RNF175 RNF185 RNF187 RNF19A RNF19B
RNF207 RNF213 RNF215 RNF216 RNF216P1 RNF25 RNF31 RNF32 RNF32-DT RNF34 RNF38 RNF4 RNF40 RNF41 RNF43 RNF44 RNF5P1 RNF6 RNF7 RNF8 RNFT1 RNFT2 RNGTT RNH1 RNLS
RNMT RNPC3 RNPS1 RNU11 RNU12 RNU4ATAC RNU6ATAC RO60 ROGDI ROM1 ROMO1 ROR1 RP2 RP9 RPA1 RPA2 RPA3 RPAIN RPAP1 RPAP2 RPAP3 RPE RPF1 RPF2 RPGRIP1L
RPIA RPL10 RPL10A RPL11 RPL12 RPL13 RPL13A RPL13AP5 RPL14 RPL15 RPL17 RPL17-C18orf32 RPL18 RPL18A RPL19 RPL21 RPL21P28 RPL22 RPL22L1 RPL23 RPL23A RPL23AP53 RPL24 RPL26 RPL26L1
RPL27 RPL27A RPL28 RPL29 RPL3 RPL30 RPL31 RPL32 RPL32P3 RPL34 RPL35 RPL35A RPL36 RPL36A RPL36A-HNRNPH2 RPL36AL RPL37 RPL37A RPL38 RPL39 RPL39L RPL4 RPL41 RPL5 RPL6
RPL7 RPL7A RPL7L1 RPL8 RPL9 RPLP0 RPLP1 RPLP2 RPN1 RPN2 RPP14 RPP25L RPP30 RPP38 RPP38-DT RPP40 RPPH1 RPRD1A RPRD1B RPRD2 RPRML RPS10 RPS10-NUDT3 RPS11 RPS12
RPS13 RPS14 RPS15 RPS15A RPS16 RPS19 RPS19BP1 RPS2 RPS20 RPS21 RPS23 RPS24 RPS25 RPS26 RPS27 RPS27A RPS27L RPS28 RPS29 RPS3 RPS3A RPS4X RPS5 RPS6 RPS6KA1
RPS6KA3 RPS6KA5 RPS6KB1 RPS6KB2 RPS6KC1 RPS6KL1 RPS7 RPS8 RPS9 RPSA RPTOR RPUSD1 RPUSD2 RPUSD4 RRAGA RRAGC RRAS RRBP1 RREB1 RRM1 RRM2 RRM2B RRP1 RRP12 RRP15
RRP1B RRP36 RRP8 RRS1 RSAD1 RSBN1 RSBN1L RSF1 RSL1D1 RSL24D1 RSPH1 RSPH3 RSPH4A RSPH6A RSPO2 RSPRY1 RSRC1 RSRC2 RSRP1 RSU1 RTBDN RTCA RTEL1 RTEL1-TNFRSF6B RTF2
RTKN RTL10 RTN2 RTN3 RTN4 RTN4IP1 RTN4RL2 RTP4 RTTN RUBCN RUBCNL RUFY1 RUFY2 RUNDC3A RUNX1 RUNX3 RUSC1 RUSF1 RUVBL1 RUVBL2 RWDD1 RWDD2A RWDD2B RWDD3 RXFP3
RXYLT1 RYR1 RYR2 S100A1 S100A13 S100A7A S100PBP S1PR1 S1PR2 S1PR4 SAA1 SAA2 SAA2-SAA4 SAAL1 SACK1D SACK1E SACM1L SAE1 SAFB SAFB2 SALL2 SALL4 SAMD1 SAMD10 SAMD12
SAMD12-AS1 SAMD14 SAMD4A SAMD4B SAMD8 SAMSN1 SAMTOR SAP18 SAP30 SAP30BP SAR1A SAR1B SARAF SARM1 SARNP SARS1 SARS2 SART1 SART3 SASH1 SASH3 SASS6 SAT1 SAT2 SAV1
SAXO2 SAXO6 SBDS SBDSP1 SBNO2 SC5D SCAF1 SCAF11 SCAF4 SCAF8 SCAI SCAMP1 SCAMP2 SCAMP3 SCAMP4 SCAMP5 SCAND1 SCAND2P SCAND3 SCARB1 SCARB2 SCARF1 SCARNA13 SCARNA16 SCARNA17
SCARNA2 SCFD1 SCFD2 SCG2 SCG5 SCGB1C1 SCIMP SCLT1 SCN3A SCN3B SCN5A SCNM1 SCNN1A SCNN1G SCO1 SCO2 SCRIB SCRN1 SCRT1 SCYL1 SCYL2 SCYL3 SDAD1 SDC1 SDCCAG8
SDE2 SDF2 SDF2L1 SDF4 SDHAF2 SDHAF3 SDHAP3 SDHB SDHC SDHD SDR39U1 SDSL SEC11A SEC11C SEC13 SEC14L1 SEC14L5 SEC16A SEC22A SEC22B SEC22C SEC23A SEC23B SEC23IP SEC24A
SEC24B SEC24B-AS1 SEC24C SEC24D SEC31A SEC61A1 SEC61A2 SEC61B SEC61G SEC62 SEC63 SECISBP2 SECISBP2L SEH1L SEL1L SELENOF SELENOH SELENOI SELENOK SELENOM SELENOO SELENOP SELENOT SELENOV SELENOW
SELPLG SEM1 SEMA3C SEMA4A SEMA4C SEMA6A SEMA7A SENP1 SENP2 SENP3 SENP3-EIF4A1 SENP5 SENP6 SENP7 SEPHS1 SEPHS2 SEPSECS SEPTIN1 SEPTIN11 SEPTIN2 SEPTIN6 SEPTIN7 SEPTIN7P2 SEPTIN7P9 SEPTIN9
SERAC1 SERBP1 SERF2 SERF2-C15ORF63 SERGEF SERINC1 SERINC3 SERINC4 SERINC5 SERP1 SERPINB2 SERPINB8 SERPINE1 SERPING1 SERPINH1 SERPINI1 SERTAD1 SERTAD2 SERTAD3 SESN1 SESN2 SESN3 SET SETBP1 SETD1A
SETD1B SETD2 SETD3 SETD4 SETD5 SETD6 SETD7 SETD9 SETDB1 SETDB2 SETMAR SETX SEZ6L2 SF1 SF3A1 SF3A2 SF3A3 SF3B1 SF3B2 SF3B3 SF3B4 SF3B5 SF3B6 SFI1 SFMBT1
SFMBT2 SFN SFPQ SFR1 SFRP2 SFRP4 SFSWAP SFT2D1 SFT2D2 SFT2D3 SFXN2 SFXN4 SFXN5 SGF29 SGMS1 SGO1 SGO2 SGPP2 SGSH SGSM1 SGSM2 SGSM3 SGTA SH2B1 SH2B2
SH2B3 SH2D2A SH2D3A SH2D3C SH2D4B SH3BGR SH3BGRL SH3BGRL3 SH3BP5L SH3GL1 SH3GL2 SH3GL3 SH3GLB1 SH3KBP1 SH3RF1 SH3RF2 SH3TC1 SHARPIN SHB SHC1 SHC3 SHC4 SHF SHISAL2A SHLD2
SHMT2 SHOC2 SHPK SHPRH SHQ1 SHROOM1 SIAH1 SIAH2 SIDT1 SIDT2 SIGLEC10 SIGLEC6 SIGMAR1 SIK1 SIK2 SIK3 SIKE1 SIN3A SINHCAF SIPA1 SIPA1L3 SIRAL1 SIRAL2 SIRT1 SIRT2
SIRT3 SIRT5 SIRT6 SIT1 SIVA1 SIX2 SIX4 SIX5 SKA1 SKA2 SKA3 SKAP2 SKIC3 SKIC8 SKIDA1 SKIL SKP1 SKP2 SLAIN1 SLAIN2 SLAMF1 SLAMF6 SLAMF7 SLBP SLC10A2
SLC10A7 SLC11A2 SLC12A2 SLC12A4 SLC12A6 SLC12A9 SLC13A3 SLC15A3 SLC15A4 SLC16A1 SLC16A12 SLC16A13 SLC16A14 SLC16A5 SLC16A6 SLC17A5 SLC17A9 SLC18B1 SLC19A1 SLC1A1 SLC1A2 SLC1A4 SLC1A5 SLC20A1 SLC20A2
SLC22A20P SLC22A4 SLC23A1 SLC25A10 SLC25A11 SLC25A12 SLC25A13 SLC25A16 SLC25A18 SLC25A19 SLC25A20 SLC25A21 SLC25A22 SLC25A23 SLC25A25 SLC25A28 SLC25A3 SLC25A32 SLC25A33 SLC25A36 SLC25A37 SLC25A38 SLC25A39 SLC25A4 SLC25A40
SLC25A42 SLC25A44 SLC25A45 SLC25A46 SLC25A48 SLC25A51 SLC25A53 SLC25A6 SLC26A11 SLC26A2 SLC26A6 SLC27A3 SLC27A4 SLC27A5 SLC29A1 SLC2A1 SLC2A10 SLC2A12 SLC2A3 SLC2A4 SLC2A4RG SLC2A5 SLC2A6 SLC30A1 SLC30A3
SLC30A5 SLC30A6 SLC30A7 SLC30A9 SLC31A1 SLC32A1 SLC33A1 SLC33A2 SLC35A1 SLC35A2 SLC35A3 SLC35A4 SLC35A5 SLC35B1 SLC35B2 SLC35B3 SLC35B4 SLC35D1 SLC35E1 SLC35E3 SLC35E4 SLC35F1 SLC35F2 SLC35F5 SLC35F6
SLC35H1 SLC36A1 SLC37A2 SLC37A3 SLC37A4 SLC38A1 SLC38A10 SLC38A12 SLC38A2 SLC38A6 SLC38A7 SLC38A9 SLC39A1 SLC39A10 SLC39A11 SLC39A13 SLC39A14 SLC39A3 SLC39A6 SLC39A8 SLC39A9 SLC3A2 SLC41A2 SLC41A3 SLC44A1
SLC44A2 SLC46A1 SLC47A1 SLC49A4 SLC4A1AP SLC4A2 SLC50A1 SLC52A2 SLC5A6 SLC60A2 SLC61A1 SLC66A2 SLC67A1 SLC6A15 SLC6A16 SLC6A20 SLC6A5 SLC6A6 SLC71A1 SLC75A1 SLC7A1 SLC7A11 SLC7A14 SLC7A5 SLC7A5P2
SLC7A6 SLC7A6OS SLC9A1 SLC9A5 SLC9A8 SLC9A9 SLC9B1 SLC9B2 SLCO4C1 SLCO5A1 SLF1 SLF2 SLFN12 SLFN12L SLFN13 SLIRP SLIRP-OT1 SLITRK1 SLMAP SLMO2-ATP5E SLTM SLU7 SLX4 SLX4IP SLX9
SMAD1 SMAD2 SMAD3 SMAD4 SMAD5 SMAD7 SMAGP SMAP2 SMARCA2 SMARCA4 SMARCA5 SMARCAD1 SMARCAL1 SMARCC1 SMARCC2 SMARCD1 SMARCD2 SMARCE1 SMC1A SMC1B SMC2 SMC3 SMC4 SMC5 SMC6
SMCHD1 SMCO4 SMCR5 SMCR8 SMDT1 SMG1 SMG5 SMG7 SMG7-AS1 SMG8 SMG9 SMIM12 SMIM13 SMIM14 SMIM15 SMIM19 SMIM20 SMIM26 SMIM29 SMIM3 SMIM7 SMIM8 SMNDC1 SMO SMPD1
SMPD2 SMPD4 SMS SMU1 SMURF1 SMYD4 SNAI1 SNAP23 SNAP25 SNAP29 SNAP47 SNAPC1 SNAPC2 SNAPC3 SNAPC4 SNAPC5 SNAR-C4 SNAR-G1 SNAR-G2 SNCB SND1 SNF8 SNHG1 SNHG10 SNHG11
SNHG12 SNHG15 SNHG20 SNHG29 SNHG3 SNHG32 SNHG4 SNHG5 SNHG6 SNHG7 SNHG8 SNHG9 SNIP1 SNN SNORA10 SNORA12 SNORA13 SNORA14B SNORA16A SNORA17A SNORA17B SNORA18 SNORA21 SNORA24 SNORA25
SNORA26 SNORA27 SNORA31 SNORA32 SNORA33 SNORA37 SNORA3A SNORA3B SNORA4 SNORA40 SNORA41 SNORA44 SNORA48 SNORA50C SNORA52 SNORA57 SNORA6 SNORA61 SNORA62 SNORA63 SNORA64 SNORA65 SNORA67 SNORA68 SNORA70
SNORA71D SNORA71E SNORA74A SNORA75 SNORA78 SNORA7A SNORA80B SNORA81 SNORA84 SNORA9 SNORD10 SNORD100 SNORD101 SNORD104 SNORD105 SNORD105B SNORD110 SNORD12 SNORD124 SNORD126 SNORD12B SNORD12C SNORD139 SNORD15A SNORD15B
SNORD16 SNORD17 SNORD18A SNORD1C SNORD2 SNORD20 SNORD22 SNORD24 SNORD25 SNORD26 SNORD27 SNORD28 SNORD29 SNORD30 SNORD31 SNORD32A SNORD33 SNORD34 SNORD35A SNORD35B SNORD36A SNORD36B SNORD36C SNORD37 SNORD38A
SNORD38B SNORD42A SNORD42B SNORD43 SNORD44 SNORD45A SNORD45C SNORD46 SNORD47 SNORD48 SNORD49A SNORD49B SNORD4B SNORD5 SNORD50A SNORD50B SNORD51 SNORD52 SNORD54 SNORD55 SNORD56 SNORD56B SNORD57 SNORD58A SNORD58B
SNORD58C SNORD59A SNORD6 SNORD60 SNORD61 SNORD65 SNORD68 SNORD72 SNORD73A SNORD74 SNORD75 SNORD76 SNORD77 SNORD78 SNORD79 SNORD80 SNORD81 SNORD83A SNORD83B SNORD86 SNORD87 SNORD88A SNORD88B SNORD88C SNORD89
SNORD93 SNORD95 SNORD96A SNORD99 SNPH SNRNP200 SNRNP25 SNRNP27 SNRNP35 SNRNP40 SNRNP70 SNRPA SNRPA1 SNRPB SNRPB2 SNRPC SNRPD1 SNRPD2 SNRPD3 SNRPE SNRPF SNRPG SNTB2 SNU13 SNUPN
SNURF SNW1 SNX1 SNX11 SNX14 SNX15 SNX16 SNX17 SNX18 SNX19 SNX2 SNX20 SNX21 SNX22 SNX25 SNX27 SNX29 SNX3 SNX32 SNX33 SNX4 SNX5 SNX8 SNX9 SOBP
SOCS1 SOCS2 SOCS3 SOCS4 SOCS5 SOCS7 SOD1 SON SORCS1 SORL1 SORT1 SOS1 SOX11 SOX13 SOX15 SOX2 SOX4 SOX9 SP1 SP100 SP110 SP140 SP140L SP2 SP3
SP4 SP8 SPA17 SPACA5 SPACDR SPAG1 SPAG16 SPAG4 SPAG5 SPAG5-AS1 SPAG6 SPAG7 SPAG8 SPAG9 SPART-AS1 SPAST SPATA12 SPATA17 SPATA2 SPATA24 SPATA2L SPATA32 SPATA33 SPATA4 SPATA6L
SPATC1 SPATS2 SPC24 SPCS1 SPCS2 SPCS3 SPDL1 SPECC1L SPEF2 SPEG SPEN SPEN-AS1 SPG11 SPG21 SPG7 SPHK1 SPHK2 SPI1 SPIB SPICE1 SPIN1 SPINT2 SPMIP3 SPMIP4 SPN
SPNS1 SPOP SPOPL SPOUT1 SPPL2A SPPL2B SPR SPRED1 SPRED2 SPRING1 SPRR1B SPRTN SPRY1 SPRY2 SPRY4 SPRYD4 SPRYD7 SPSB2 SPSB3 SPSB4 SPTAN1 SPTB SPTBN5 SPTLC1 SPTLC3
SPTSSB SPTY2D1 SRA1 SRBD1 SRCAP SRD5A1 SRD5A3 SREBF1 SREBF2 SREK1 SREK1IP1 SRF SRFBP1 SRGN SRM SRP14 SRP19 SRP54 SRP68 SRP72 SRP9 SRPK1 SRPRA SRRD SRRM1
SRRM2 SRRT SRSF1 SRSF10 SRSF11 SRSF2 SRSF3 SRSF4 SRSF5 SRSF6 SRSF7 SRSF9 SS18 SS18L1 SS18L2 SSB SSBP1 SSBP2 SSBP3 SSH2 SSH3 SSNA1 SSR1 SSR2 SSR3
SSR4 SSRP1 SST SSTR1 SSTR2 SSU72 ST13 ST20 ST20-AS1 ST20-MTHFS ST3GAL2 ST3GAL3 ST3GAL5 ST3GAL6 ST6GAL1 ST6GALNAC4 ST7 ST7-AS1 ST7-OT4 ST7L ST8SIA1 ST8SIA3 ST8SIA4 STAB2 STAG1
STAG2 STAG3L4 STAM STAM2 STAMBP STAMBPL1 STAP1 STARD10 STARD3 STARD3NL STARD4 STARD7 STAT1 STAT2 STAT3 STAT4 STAT6 STAU2 STC2 STEAP2 STEEP1 STIL STIM1 STIM2 STING1
STIP1 STK10 STK11 STK11IP STK16 STK17A STK17B STK25 STK26 STK3 STK35 STK36 STK38L STK4 STK40 STMN1 STMN4 STMP1 STN1 STOM STOML2 STPG1 STPG2 STRADA STRADB
STRAP STRIP1 STRN STRN3 STT3A STT3B STUB1 STUM STX10 STX11 STX12 STX16 STX16-NPEPL1 STX17 STX18 STX3 STX4 STX5 STX6 STX7 STX8 STXBP3 STXBP4 STXBP5 STYK1
STYXL1 SUB1 SUCLG1 SUCLG2 SUCNR1 SUCO SUDS3 SUFU SUGCT SUGP1 SUGP2 SUGT1 SUGT1P3 SULF1 SULF2 SULT4A1 SUMF1 SUMF2 SUMO1 SUMO2 SUN1 SUN2 SUOX SUPT16H SUPT20H
SUPT3H SUPT4H1 SUPT5H SUPT6H SUPT7L SUPV3L1 SURF6 SUSD1 SUV39H1 SUV39H2 SUZ12P1 SV2B SVIP SVOP SWAP70 SWSAP1 SWT1 SYAP1 SYCE2 SYCE3 SYCP2L SYDE2 SYF2 SYMPK SYN1
SYNCRIP SYNGAP1 SYNGR1 SYNGR2 SYNGR3 SYNGR4 SYNJ1 SYNJ2 SYNJ2BP SYNJ2BP-COX16 SYNPO SYNPO2 SYNPO2L SYNRG SYPL1 SYS1 SYS1-DBNDD2 SYT1 SYT11 SYT12 SYT15 SYT5 SYT7 SYTL1 SYTL3
SYVN1 SZRD1 SZT2 TAB1 TAB2 TAB3 TAC1 TACC3 TACO1 TACSTD2 TADA1 TADA2A TADA3 TAF1 TAF10 TAF11 TAF12 TAF13 TAF15 TAF1A TAF1B TAF1C TAF1D TAF2 TAF3
TAF4B TAF5 TAF5L TAF6 TAF6L TAF7 TAF8 TAF9 TAFA2 TAFA4 TAFAZZIN TAGAP TAGLN TAGLN2 TAMM41 TANGO6 TANK TAOK1 TAOK2 TAOK3 TAPBPL TAPT1 TARBP1 TARBP2 TARDBP
TARS1 TARS2 TARS3 TAS1R1 TAS1R3 TASL TASOR TASOR2 TATDN1 TATDN3 TAX1BP1 TAX1BP3 TBC1D1 TBC1D10B TBC1D10C TBC1D12 TBC1D13 TBC1D14 TBC1D15 TBC1D17 TBC1D19 TBC1D2 TBC1D22A TBC1D22B TBC1D23
TBC1D25 TBC1D30 TBC1D31 TBC1D32 TBC1D4 TBC1D5 TBC1D7 TBC1D9 TBCA TBCB TBCC TBCCD1 TBCD TBCE TBCEL TBCK TBK1 TBL1X TBL1XR1 TBL2 TBL3 TBP TBPL1 TBX18 TBX21
TBX3 TBX6 TCAF1 TCAIM TCEA1 TCEA2 TCEAL7 TCEANC TCEANC2 TCERG1 TCF12 TCF25 TCF3 TCF7 TCF7L1 TCF7L2 TCHP TCP1 TCP11L1 TCTA TCTN1 TCTN3 TDG TDP1 TDP2
TDRD3 TDRD7 TDRP TEAD1 TEAD2 TEAD3 TEC TECPR2 TECR TEDC1 TEFM TELO2 TEN1 TEN1-CDK3 TENT2 TENT4A TENT4B TENT5B TERC TERF1 TERF2 TERF2IP TES TESK1 TESK2
TESMIN TESPA1 TET1 TET2 TEX10 TEX14 TEX2 TEX22 TEX261 TEX264 TEX30 TEX9 TFAM TFAP2C TFAP4 TFB1M TFB2M TFCP2 TFE3 TFEB TFF1 TFG TFIP11 TFPT TFRC
TGDS TGFB1 TGFB2 TGFB3 TGIF2 TGIF2-RAB5IF TGOLN2 TGS1 THADA THAP1 THAP10 THAP11 THAP12 THAP2 THAP3 THAP4 THAP5 THAP6 THAP7 THAP7-AS1 THAP8 THAP9 THBS1 THBS3 THEM4
THEM6 THG1L THNSL1 THOC1 THOC5 THOC6 THOC7 THRAP3 THSD1P1 THUMPD1 THUMPD3 THYN1 TIA1 TIAL1 TIAM1 TICAM1 TICAM2 TICRR TIFA TIGAR TIGD1 TIGD2 TIGD4 TIGD5 TIGD6
TIGD7 TIMCC TIMELESS TIMM10 TIMM10B TIMM13 TIMM17A TIMM17B TIMM21 TIMM22 TIMM29 TIMM44 TIMM50 TIMM8A TIMM8B TIMM9 TIMMDC1 TIMP1 TIMP3 TINAGL1 TINF2 TIPARP TIPARP-AS1 TIPE1 TIPE2
TIPIN TIPRL TIRAP TJP1 TJP2 TK1 TK2 TKFC TKT TLCD1 TLCD3B TLCD4-RWDD3 TLCD5 TLDC2 TLE1 TLE3 TLE4 TLE6 TLN1 TLN2 TLNRD1 TLR1 TLR10 TLR5 TLR6
TLR7 TLR9 TLX3 TM2D1 TM2D2 TM2D3 TM6SF1 TM7SF2 TM7SF3 TM9SF1 TM9SF2 TM9SF3 TM9SF4 TMA16 TMA7 TMBIM1 TMBIM4 TMBIM6 TMC4 TMC6 TMC7 TMC8 TMCO1 TMCO6 TMED1
TMED10 TMED2 TMED4 TMED5 TMED7 TMED7-TICAM2 TMED9 TMEFF1 TMEM101 TMEM102 TMEM106A TMEM106B TMEM109 TMEM11 TMEM114 TMEM116 TMEM120B TMEM121B TMEM123 TMEM125 TMEM126A TMEM126B TMEM127 TMEM128 TMEM129
TMEM131 TMEM131L TMEM134 TMEM138 TMEM140 TMEM141 TMEM143 TMEM145 TMEM147 TMEM14B TMEM14C TMEM151A TMEM154 TMEM156 TMEM160 TMEM161A TMEM161B TMEM165 TMEM167A TMEM167B TMEM168 TMEM17 TMEM170A TMEM170B TMEM175
TMEM179B TMEM18 TMEM181 TMEM183A TMEM183BP TMEM184C TMEM185B TMEM186 TMEM187 TMEM192 TMEM198 TMEM198B TMEM200B TMEM203 TMEM205 TMEM208 TMEM209 TMEM213 TMEM214 TMEM217 TMEM219 TMEM221 TMEM222 TMEM223 TMEM230
TMEM231 TMEM234 TMEM237 TMEM238 TMEM242 TMEM243 TMEM245 TMEM248 TMEM25 TMEM250 TMEM255A TMEM256 TMEM256-PLSCR3 TMEM258 TMEM259 TMEM26 TMEM260 TMEM267 TMEM268 TMEM277P TMEM31 TMEM33 TMEM37 TMEM38A TMEM39A
TMEM39B TMEM40 TMEM41A TMEM41B TMEM42 TMEM43 TMEM44 TMEM50A TMEM50B TMEM53 TMEM59 TMEM60 TMEM62 TMEM63A TMEM63B TMEM63C TMEM64 TMEM68 TMEM69 TMEM79 TMEM80 TMEM87A TMEM87B TMEM91 TMEM94
TMEM95 TMEM97 TMEM9B TMF1 TMOD1 TMPO TMPRSS13 TMPRSS9 TMSB10 TMSB4X TMT1A TMTC2 TMTC3 TMTC4 TMUB2 TMX1 TMX2 TMX2-CTNND1 TMX3 TMX4 TNC TNFAIP1 TNFAIP3 TNFAIP8 TNFAIP8L2-SCNM1
TNFRSF10B TNFRSF10D TNFRSF11A TNFRSF12A TNFRSF13B TNFRSF13C TNFRSF14 TNFRSF17 TNFRSF18 TNFRSF19 TNFRSF21 TNFRSF4 TNFRSF6B TNFRSF8 TNFSF10 TNFSF13B TNFSF14 TNFSF4 TNFSF9 TNIK TNIP1 TNIP3 TNKS TNKS2 TNNI2
TNNI3 TNNT2 TNPO1 TNPO2 TNPO3 TNRC18 TNRC6B TOB1 TOB2 TOE1 TOGARAM1 TOM1 TOM1L2 TOMM20 TOMM20L TOMM22 TOMM40 TOMM40L TOMM5 TOMM6 TOMM7 TOMM70 TOP1 TOP2B TOP3A
TOP3B TOPBP1 TOPORS TOR1A TOR1AIP1 TOR1AIP2 TOR2A TOR3A TOR4A TOX4 TP53 TP53I3 TP53INP1 TP53INP2 TP53TG1 TP63 TPBG TPCN1 TPD52 TPD52L2 TPGS1 TPGS2 TPH2 TPI1 TPI1P2
TPK1 TPMT TPP1 TPP2 TPR TPRA1 TPRKB TPRN TPST1 TPT1 TPX2 TRA2A TRA2B TRABD2A TRADD TRAF1 TRAF3IP2 TRAF3IP2-AS1 TRAF3IP3 TRAF4 TRAF5 TRAF6 TRAF7 TRAFD1 TRAIP
TRAK1 TRAK2 TRAM1 TRAM2 TRAP1 TRAPPC1 TRAPPC10 TRAPPC12 TRAPPC13 TRAPPC14 TRAPPC2 TRAPPC2B TRAPPC3 TRAPPC4 TRAPPC5 TRAPPC6A TRAPPC6B TRAPPC8 TRAPPC9 TRDMT1 TREML2 TRERF1 TREX1 TRIAP1 TRIB1
TRIL TRIM11 TRIM13 TRIM14 TRIM22 TRIM23 TRIM24 TRIM25 TRIM28 TRIM3 TRIM32 TRIM33 TRIM35 TRIM37 TRIM38 TRIM4 TRIM41 TRIM44 TRIM45 TRIM46 TRIM47 TRIM5 TRIM52 TRIM56 TRIM59
TRIM61 TRIM69 TRIM7 TRIM71 TRIM8 TRIO TRIOBP TRIP10 TRIP11 TRIP12 TRIP4 TRIP6 TRIQK TRIR TRMO TRMT1 TRMT10A TRMT10C TRMT11 TRMT112 TRMT13 TRMT1L TRMT2A TRMT44 TRMT5
TRMT6 TRMT61A TRMT61B TRMU TRNAU1AP TRNP1 TRNT1 TROAP TRPC1 TRPC4AP TRPM3 TRPM7 TRPS1 TRPT1 TRPV2 TRPV3 TRPV4 TRRAP TRUB1 TRUB2 TSACC TSC1 TSC2 TSC22D1 TSC22D2
TSC22D4 TSEN15 TSEN34 TSEN54 TSFM TSG101 TSGA10 TSGA10IP TSHZ1 TSLIG1 TSLIG2 TSLIG3A TSLIG3B TSN TSNAX TSNAX-DISC1 TSNAXIP1 TSPAN1 TSPAN12 TSPAN17 TSPAN2 TSPAN31 TSPAN33 TSPAN4 TSPOAP1
TSPYL1 TSPYL4 TSR1 TSR2 TSR3 TSSC4 TSSK3 TSSK6 TSTD1 TSTD2 TTBK2 TTC1 TTC12 TTC13 TTC14 TTC16 TTC17 TTC19 TTC21A TTC21B TTC23 TTC23L TTC27 TTC31 TTC32
TTC33 TTC4 TTC41P TTC5 TTC7A TTC8 TTC9 TTC9C TTF1 TTF2 TTI1 TTI2 TTK TTL TTLL11 TTLL12 TTLL3 TTLL4 TTLL5 TTLL6 TTPAL TTYH3 TUBA1A TUBA1B TUBA1C
TUBA4A TUBA4B TUBA8 TUBB2A TUBB2B TUBB4B TUBD1 TUBG1 TUBG2 TUBGCP2 TUBGCP3 TUBGCP5 TUBGCP6 TUFM TUFT1 TUG1 TULP2 TULP3 TUSC2 TUSC3 TUT1 TUT7 TVP23B TVP23C TVP23C-CDRT4
TWF2 TWNK TWSG1 TXLNA TXLNB TXLNG TXN TXN2 TXNDC11 TXNDC12 TXNDC15 TXNDC16 TXNDC17 TXNDC9 TXNIP TXNL1 TXNL4A TXNL4B TXNRD1 TYK2 TYMP TYMS TYMSOS TYROBP TYSND1
TYW1 TYW1B TYW2 TYW3 TYW5 U2AF1 U2AF1L4 U2AF2 U2SURP UBA1 UBA2 UBA52 UBA6 UBAC2 UBAC2-AS1 UBALD1 UBALD2 UBAP1 UBAP2 UBAP2L UBB UBC UBE2A UBE2B UBE2C
UBE2D2 UBE2D3 UBE2D4 UBE2E1 UBE2E2 UBE2F UBE2F-SCLY UBE2G1 UBE2G2 UBE2H UBE2I UBE2J2 UBE2K UBE2L3 UBE2L6 UBE2M UBE2N UBE2Q1 UBE2Q2P1 UBE2R2 UBE2S UBE2T UBE2V2 UBE2W UBE2Z
UBE3B UBE3D UBE4A UBE4B UBFD1 UBIAD1 UBL5 UBL7 UBLCP1 UBN1 UBN2 UBOX5 UBP1 UBQLN1 UBQLN4 UBR1 UBR2 UBR4 UBR5 UBR7 UBTD1 UBTD2 UBTF UBXN1 UBXN11
UBXN2A UBXN2B UBXN4 UBXN6 UBXN7 UBXN8 UCHL1 UCHL3 UCHL5 UCK2 UCKL1 UEVLD UFC1 UFD1 UFL1 UFM1 UFSP1 UFSP2 UGCG UGDH UGGT1 UGGT2 UGP2 UGT2A3 UGT3A2
UHMK1 UHRF2 UIMC1 ULBP1 ULK2 ULK3 ULK4 UMODL1 UMPS UNC13D UNC45A UNC50 UNC5C UNC79 UNC80 UNC93B1 UNK UNKL UPF2 UPF3A UPF3B UPP1 UQCC1 UQCC2 UQCC3
UQCC5 UQCC6 UQCR10 UQCR11 UQCRB UQCRC1 UQCRC2 UQCRH UQCRQ URB1 URB1-DT URB2 URGCP URM1 UROD UROS USB1 USE1 USF1 USF2 USF3 USO1 USP1 USP11 USP12
USP13 USP15 USP16 USP18 USP19 USP2 USP21 USP22 USP3 USP30 USP31 USP32 USP34 USP35 USP36 USP37 USP38 USP39 USP4 USP42 USP44 USP45 USP46 USP47 USP48
USP49 USP5 USP53 USP7 USP8 USP9X USPL1 UST UTP11 UTP14A UTP15 UTP18 UTP23 UTP25 UTP3 UTP6 UTS2B UTY UVRAG UVSSA UXS1 UXT VAC14 VAMP1 VAMP2
VAMP4 VASH2 VASP VAT1 VAV1 VAV3 VCAN VCF1 VCF2 VCL VCP VCPIP1 VCPKMT VDAC1 VDAC2 VDAC3 VDR VEGFA VENTX VEZF1 VEZT VGF VGLL2 VHL VILL
VIM VIPAS39 VIPR1 VIRMA VKORC1 VMA12 VMA22 VMAC VMP1 VNN1 VOPP1 VPREB3 VPS11 VPS13B VPS13C VPS18 VPS25 VPS26A VPS26B VPS26C VPS28 VPS29 VPS33A VPS33B VPS35
VPS35L VPS36 VPS37A VPS37B VPS37C VPS45 VPS4A VPS4B VPS50 VPS53 VPS54 VPS72 VPS9D1 VRK1 VRK2 VRK3 VRTN VSIR VSNL1 VSTM2L VTA1 VTI1A VTI1B VTRNA1-1 VTRNA1-2
VTRNA1-3 VTRNA2-1 VWA8 VWC2 VWCE WAC WAPL WARS1 WARS2 WAS WASF1 WASF2 WASH2P WASHC2C WASHC3 WASHC4 WASHC5 WASL WBP1 WBP11 WBP1L WBP2 WBP2NL WBP4 WDFY1
WDFY2 WDFY4 WDHD1 WDPCP WDR1 WDR11 WDR12 WDR13 WDR18 WDR19 WDR20 WDR24 WDR25 WDR26 WDR27 WDR3 WDR31 WDR33 WDR35 WDR36 WDR37 WDR38 WDR4 WDR41 WDR43
WDR44 WDR45B WDR47 WDR48 WDR5 WDR53 WDR54 WDR55 WDR59 WDR5B WDR6 WDR62 WDR7 WDR70 WDR73 WDR74 WDR75 WDR76 WDR77 WDR81 WDR82 WDR83 WDR83OS WDR87 WDR89
WDR90 WDR97 WEE1 WFDC3 WHAMM WHRN WIPF2 WIPI1 WNK1 WNT1 WNT10A WNT2 WNT2B WNT5B WRAP53 WRAP73 WRNIP1 WSB1 WSB2 WSCD2 WT1 WT1-AS WTAP WWC1 WWC2
WWC2-AS2 WWOX WWP1 WWP2 WWTR1-AS1 XAB2 XBP1 XIAP XKR4 XKR6 XKR7 XKR8 XKR9 XPC XPNPEP3 XPO1 XPO5 XPO6 XPOT XRCC2 XRCC4 XRCC5 XRCC6 XRN1 XRN2
XRRA1 XTBD1 XXYLT1 YAE1 YAF2 YAP1 YARS1 YARS2 YBEY YBX1 YBX3 YDJC YEATS2 YEATS4 YES1 YIF1A YIPF1 YIPF2 YIPF3 YIPF4 YIPF5 YIPF6 YJEFN3 YJU2 YJU2B
YKT6 YLPM1 YME1L1 YOD1 YPEL1 YPEL3 YPEL4 YPEL5 YTHDC1 YTHDC2 YTHDF2 YTHDF3 YWHAE YWHAG YWHAH YWHAH-AS1 YWHAQ YWHAZ YY1 YY1AP1 ZACN ZBBX ZBED10P ZBED11 ZBED3
ZBED5 ZBED6 ZBED8 ZBED8L ZBP1 ZBTB1 ZBTB10 ZBTB11 ZBTB14 ZBTB17 ZBTB18 ZBTB2 ZBTB20 ZBTB21 ZBTB25 ZBTB26 ZBTB3 ZBTB32 ZBTB35 ZBTB37 ZBTB4 ZBTB40 ZBTB41 ZBTB42 ZBTB45
ZBTB5 ZBTB6 ZBTB7B ZC2HC1A ZC3H10 ZC3H11A ZC3H12C ZC3H12D ZC3H13 ZC3H14 ZC3H15 ZC3H18 ZC3H3 ZC3H4 ZC3H6 ZC3H7A ZC3H7B ZC3H8 ZC3HAV1 ZC3HC1 ZCCHC10 ZCCHC17 ZCCHC2 ZCCHC3 ZCCHC4
ZCCHC7 ZCCHC8 ZCCHC9 ZCRB1 ZCWPW1 ZDHHC1 ZDHHC12 ZDHHC16 ZDHHC17 ZDHHC21 ZDHHC22 ZDHHC24 ZDHHC3 ZDHHC4 ZDHHC5 ZDHHC6 ZDHHC7 ZEB1 ZEB1-AS1 ZEB2 ZEB2-AS1 ZER1 ZFAND1 ZFAND2A ZFAND2B
ZFAND3 ZFAND4 ZFAND5 ZFAND6 ZFAS1 ZFAT ZFAT-AS1 ZFC3H1 ZFHX4 ZFP1 ZFP3 ZFP36 ZFP36L1 ZFP36L2 ZFP42 ZFP62 ZFP64 ZFP69 ZFP69B ZFP91 ZFP91-CNTF ZFPL1 ZFR ZFR2 ZFX
ZFYVE1 ZFYVE16 ZFYVE19 ZFYVE26 ZFYVE27 ZGPAT ZGRF1 ZHX1 ZHX1-C8orf76 ZHX2 ZIC2 ZIC5 ZKSCAN1 ZKSCAN2 ZKSCAN3 ZKSCAN4 ZKSCAN5 ZKSCAN8 ZMAT1 ZMAT2 ZMAT3 ZMAT5 ZMIZ1 ZMPSTE24 ZMYM1
ZMYM2 ZMYM4 ZMYM5 ZMYM6 ZMYND12 ZMYND8 ZNF10 ZNF100 ZNF101 ZNF107 ZNF114 ZNF121 ZNF132 ZNF133 ZNF134 ZNF136 ZNF138 ZNF140 ZNF141 ZNF142 ZNF143 ZNF146 ZNF148 ZNF154 ZNF160
ZNF165 ZNF169 ZNF174 ZNF175 ZNF180 ZNF181 ZNF182 ZNF184 ZNF189 ZNF195 ZNF197 ZNF2 ZNF20 ZNF200 ZNF202 ZNF207 ZNF211 ZNF212 ZNF213 ZNF215 ZNF217 ZNF219 ZNF226 ZNF227 ZNF23
ZNF24 ZNF248 ZNF25 ZNF250 ZNF251 ZNF252P ZNF252P-AS1 ZNF253 ZNF254 ZNF26 ZNF260 ZNF263 ZNF266 ZNF267 ZNF268 ZNF271P ZNF274 ZNF276 ZNF277 ZNF281 ZNF282 ZNF286A ZNF292 ZNF296 ZNF3
ZNF300 ZNF302 ZNF317 ZNF318 ZNF319 ZNF321P ZNF324B ZNF326 ZNF331 ZNF335 ZNF337 ZNF33A ZNF33B ZNF34 ZNF341 ZNF343 ZNF345 ZNF346 ZNF350 ZNF354A ZNF354B ZNF366 ZNF367 ZNF37A ZNF384
ZNF391 ZNF394 ZNF397 ZNF398 ZNF408 ZNF410 ZNF414 ZNF416 ZNF417 ZNF418 ZNF420 ZNF425 ZNF426 ZNF428 ZNF429 ZNF430 ZNF432 ZNF433 ZNF436 ZNF438 ZNF440 ZNF444 ZNF446 ZNF451 ZNF460
ZNF461 ZNF462 ZNF473 ZNF48 ZNF483 ZNF486 ZNF490 ZNF493 ZNF496 ZNF497 ZNF500 ZNF501 ZNF506 ZNF511 ZNF512 ZNF513 ZNF516 ZNF518A ZNF521 ZNF524 ZNF526 ZNF527 ZNF532 ZNF543 ZNF546
ZNF547 ZNF548 ZNF551 ZNF552 ZNF554 ZNF555 ZNF557 ZNF561 ZNF562 ZNF564 ZNF565 ZNF566 ZNF569 ZNF57 ZNF570 ZNF571 ZNF574 ZNF576 ZNF577 ZNF579 ZNF580 ZNF581 ZNF584 ZNF586 ZNF587
ZNF589 ZNF592 ZNF593 ZNF594 ZNF595 ZNF596 ZNF597 ZNF598 ZNF605 ZNF606 ZNF608 ZNF611 ZNF613 ZNF614 ZNF616 ZNF621 ZNF622 ZNF623 ZNF625 ZNF625-ZNF20 ZNF627 ZNF628 ZNF638 ZNF639 ZNF644
ZNF646 ZNF653 ZNF655 ZNF663P ZNF664 ZNF664-FAM101A ZNF665 ZNF668 ZNF669 ZNF670 ZNF670-ZNF695 ZNF671 ZNF672 ZNF674 ZNF678 ZNF684 ZNF687 ZNF688 ZNF689 ZNF691 ZNF692 ZNF696 ZNF70 ZNF700 ZNF706 ZNF708
ZNF710 ZNF711 ZNF714 ZNF718 ZNF721 ZNF736 ZNF740 ZNF747 ZNF749 ZNF75A ZNF76 ZNF763 ZNF764 ZNF765 ZNF767P ZNF768 ZNF77 ZNF770 ZNF771 ZNF773 ZNF774 ZNF775 ZNF777 ZNF778 ZNF780A
ZNF780B ZNF782 ZNF783 ZNF784 ZNF785 ZNF786 ZNF787 ZNF789 ZNF79 ZNF790 ZNF791 ZNF793 ZNF799 ZNF8 ZNF800 ZNF805 ZNF808 ZNF814 ZNF815P ZNF821 ZNF823 ZNF826P ZNF827 ZNF830 ZNF837
ZNF839 ZNF84 ZNF843 ZNF844 ZNF845 ZNF846 ZNF850 ZNF862 ZNF875 ZNF876P ZNF878 ZNF92 ZNF93 ZNFX1 ZNHIT1 ZNHIT2 ZNHIT3 ZNHIT6 ZNRD2 ZNRF1 ZNRF2 ZPBP ZPBP2 ZPR1 ZRANB2
ZRANB3 ZRSR2 ZSCAN12 ZSCAN16 ZSCAN21 ZSCAN22 ZSCAN23 ZSCAN25 ZSCAN26 ZSCAN30 ZSCAN31 ZSCAN32 ZSCAN9 ZSWIM1 ZSWIM3 ZSWIM4 ZSWIM6 ZSWIM7 ZSWIM8 ZUP1 ZW10 ZWILCH ZWINT ZYX ZZEF1
ZZZ3
